Common mutations between MM1.S Dim, Bright and MM1.R
Homo sapiens, Enrichr library Enrichr Users Contributed Lists 2020

Set type: gene lists contributed by users
Resource: https://maayanlab.cloud/Enrichr

Genes (211):
ABCA7, ABCC5, ADAM33, ADO, ALCAM, ALDH18A1, ANKEF1, ANLN, ANXA10, APPL2, ARHGAP18, ARHGAP32, ATRN, BICC1, CACNB4, CAPN11, CCDC110, CCDC80, CCNE2, CD1D, CD34, CES4A, CHD9, CNOT12, COL10A1,
CUL1, CYB561, CYP11A1, DGCR2, DISP1, DLX3, DMP1, DNAH10, DNAH12, DNAH17, DNAH3, DNAJB12, DOCK7, DPP10, DYRK1A, EEF1D, EGFR, ELP6, ENTPD6, ESYT1, FARP1, FEM1A, GPRIN1, GUCY1A2, HHIPL2,
HRNR, IFT172, IGLL1, IGLL5, INPPL1, IQSEC1, ITIH1, ITPA, KANSL2, KANSL3, KCNH3, KCNJ2, KIF26A, KIR2DL1, KIR2DL2, KIR2DL3, KIR2DL4, KIR2DL5A, KIR2DL5B, KIR2DP1, KIR2DS1, KIR2DS2, KIR2DS3, KIR2DS4, KIR2DS5,
KIR3DL1, KIR3DL2, KIR3DL3, KIR3DP1, KIR3DS1, KRT39, KRTAP10-1, KRTAP10-10, KRTAP10-11, KRTAP10-12, KRTAP10-2, KRTAP10-3, KRTAP10-4, KRTAP10-5, KRTAP10-6, KRTAP10-8, KRTAP10-9, KRTAP19-1, KRTAP19-3, KRTAP19-5, KRTAP19-6, KRTAP4-11, KRTAP4-12, KRTAP4-6, KRTAP4-7,
LAMB2, LMAN1L, LONRF3, LRFN3, LRRC32, LY75, LY75-CD302, LYST, MAF, MAP1B, MCFD2, METTL8, MGA, MRTO4, MYO10, NAIF1, NCOR2, NFATC1, NOG, NPC1, NSUN3, NUDT10, NUDT11, OFCC1, OPLAH,
OR2A1, OR2A42, OR52M1, OR5T3, OR8B4, OTUD7A, PAPPA2, PAXBP1, PBX1, PDIA6, PDPK1, PDPK2P, PIGR, PLEC, PLLP, PLXNB2, POLR3A, POP1, PPP1R35, PRICKLE3, RAB11FIP1, RALGAPA2, RAP2C, RBM38, RIMS1,
RMND5A, RNF180, RSBN1, SARM1, SASH1, SAXO4, SEMA3C, SGK2, SH3PXD2A, SLC12A2, SLC12A4, SLC16A5, SLC17A9, SLC25A19, SLC35G3, SLC35G4, SLC35G5, SLC35G6, SLC9C1, SLCO3A1, SPOCD1, SREBF2, SSU72, TBC1D4, TBX18,
TBXAS1, TCHH, TIMELESS, TLR6, TMC3, TMEM169, TMEM239, TMEM52B, TOPAZ1, TRIM41, TRIP6, TTLL10, TTN, TXN, TYK2, UBR7, UBXN6, ULK2, USP31, USP48, XPA, YARS2, YBX2, ZER1, ZFP28,
ZKSCAN7, ZNF107, ZNF208, ZNF382, ZNF536, ZNF729, ZNF852, ZNF91, ZNF99, ZPBP2, ZZEF1
